Organism: Homo sapiens
Source: Enrichr library Rare Diseases AutoRIF ARCHS4 Predictions
Set type: genes associated with a disease
Resource: https://amp.pharm.mssm.edu/geneshot/

Genes (200):
A1CF AADAC ABCB4 ABCC6 ABCG8 ACOT12 ACOX2 ACSM2A ACSM2B ACSM5 ADH1A ADH1B ADH1C ADH4 ADH6 AFM AGT AGXT AGXT2 AKR1C4 ALB ALDH3A2 ALDH4A1 AMBP ANG
ANGPTL3 AOX1 APCS APOA5 APOC1 APOC2 APOC3 APOC4-APOC2 APOH ARG1 ASGR2 ATRN AZGP1 BAAT BHMT BHMT2 C1S C2 C3 C3P1 C4A C4B C4BPA C4B_2 C5
C6 C8A C8B C9 CERS2 CES1 CFB CFH CFHR1 CFHR2 CFHR3 CFHR4 CFHR5 CP CPB2 CYP2A6 CYP2A7 CYP2B6 CYP2C18 CYP2C19 CYP2C8 CYP2C9 CYP2D6 CYP2E1 CYP3A4
CYP4A11 CYP4A22 CYP4F2 CYP8B1 DAO DIO1 DMGDH DPYS EHHADH ENTPD5 EPHX1 F11 F12 F13B F2 F5 F7 F9 FETUB FGA FGB FGG FGL1 FMO3 FTCD
G6PC1 GATM GBP7 GJB1 GLYAT GLYATL1 GLYCTK GNMT GYS2 H6PD HABP2 HAO1 HAO2 HGD HGFAC HNF4A HP HPD HPN HPR HPX HRG HSD17B6 INHBC ITIH1
ITIH2 ITIH3 ITIH4 KLKB1 KNG1 LPA MAOB MASP2 MAT1A MBL2 MST1 MTARC2 MTND4P20 NAT2 NR1H4 NR1I2 ORM1 ORM2 OTC PAH PC PGLYRP2 PLA2G12B PLG PLGLB2
PON1 POR PROC PRODH2 PROS1 RBP4 RBP5 RP11-400G3.5 RP4-608O15.3 RP5-966M1.6 RRBP1 SAA4 SDS SEC16B SELENOP SERPINA1 SERPINA4 SERPINC1 SERPIND1 SERPINF2 SHMT1 SLC10A1 SLC17A4 SLC22A1 SLC22A10
SLC22A7 SLC25A47 SLC27A2 SLC28A1 SLC2A2 SLC38A3 SLC39A14 SLCO1B1 SRD5A2 SULT2A1 TAT TDO2 TF TMPRSS6 TMT1A TSKU UGT1A3 UGT1A4 UGT1A9 UGT2B10 UGT2B15 UGT2B4 UGT2B7 UROC1 VTN

Gene list: Ichthyosis leukocyte vacuoles alopecia and sclerosing cholangitis
